Organism: Mus musculus
Source: MSigDB 2026.2.Mm, GO biological process

Members (10):
- Ada (adenosine deaminase)
- Blm (Bloom syndrome, RecQ like helicase)
- Bmp4 (bone morphogenetic protein 4)
- Efna1 (ephrin A1)
- Hif1a (hypoxia inducible factor 1, alpha subunit)
- Jak3 (Janus kinase 3)
- Ptcra (pre T cell antigen receptor alpha)
- Rag1 (recombination activating 1)
- Rorc (RAR-related orphan receptor gamma)
- Vhl (von Hippel-Lindau tumor suppressor)

Gene set: GOBP_NEGATIVE_REGULATION_OF_THYMOCYTE_APOPTOTIC_PROCESS
negative regulation of thymocyte apoptotic process
Exact source: GO:0070244
